Canavan disease
Xenopus laevis, Alliance of Genome Resources disease annotations

A leukodystrophy characterized by onset in early infancy, atonia of neck muscles, hypotonia, hyperextension of legs and flexion of arms, blindness, severe mental defect, megalocephaly, and death by 18 months on the average that has material basis in homozygous or compound heterozygous mutation in ASPA gene encoding aspartoacylase on chromosome 17p13.

Identifier: DOID:3613
Synonyms: ACY2 deficiency; Aminoacylase 2 Deficiency; ASPA Deficiency; Aspartoacylase Deficiency; Aspartoacylase Deficiency Disease; ASP Deficiency
Parent terms: is a autosomal recessive disease; is a leukodystrophy; is a Nervous System Heredodegenerative Disorders
Evidence codes: IEA electronic annotation

Associated genes (1):
- aspa.L (aspartoacylase L homeolog): implicated via orthology, IEA based on ASPA (Hsa)
